Organism: Candidozyma auris
Source: Gene Ontology annotations
Aspect: biological process
Evidence codes: IEA electronic annotation

Genes annotated directly (1):
- CJI97_004364: acts upstream of or within, IEA

Further genes annotated to more specific terms (1):
CJI97_004015

GO term: telomere maintenance via telomere lengthening
Any process that contributes to the maintenance of proper telomeric length and structure by affecting and monitoring the activity of telomeric proteins and lengthening the telomeric DNA.
Identifier: GO:0010833
Parent terms: is a telomere maintenance
Child terms with annotated genes: telomere maintenance via telomerase (1)
